# positive regulation of catalytic activity

Organism: Arabidopsis thaliana
Source: Gene Ontology annotations
Aspect: biological process
Evidence codes: IDA direct assay

Any process that activates or increases the activity of an enzyme.

Genes annotated directly (6):
- NTRC (NADPH-dependent thioredoxin reductase C): involved in, IDA PMID:16884685; IDA PMID:18625226; IDA PMID:19470473
- THM1 (thioredoxin M-type 1): involved in, IDA PMID:19825612
- TRX1 (thioredoxin H-type 1): involved in, IDA PMID:16945919
- TRXF1 (thioredoxin F-type 1): involved in, IDA PMID:19631646
- TY1 (thioredoxin Y1): involved in, IDA PMID:15531707
- ty2 (thioredoxin Y2): involved in, IDA PMID:15531707

Further genes annotated to more specific terms (10):
- AT1G23140 (Calcium-dependent lipid-binding (CaLB domain) family protein)
- AT1G48590 (Calcium-dependent lipid-binding (CaLB domain) family protein)
- AT1G66360 (Calcium-dependent lipid-binding (CaLB domain) family protein)
- AT1G70790 (Calcium-dependent lipid-binding (CaLB domain) family protein)
- AT1G70810 (Calcium-dependent lipid-binding (CaLB domain) family protein)
- AT1G73580 (Calcium-dependent lipid-binding (CaLB domain) family protein)
- AT2G01540 (Calcium-dependent lipid-binding (CaLB domain) family protein)
- AT5G47710 (Calcium-dependent lipid-binding (CaLB domain) family protein)
- EHB1 (Calcium-dependent lipid-binding (CaLB domain) family protein)
- REN1 (Rho GTPase activation protein (RhoGAP) with PH domain-containing protein)

Identifier: GO:0043085
Synonyms: positive regulation of enzyme activity; up regulation of enzyme activity; up-regulation of enzyme activity; upregulation of enzyme activity
Parent terms: is a positive regulation of molecular function; is a regulation of catalytic activity
Child terms with annotated genes: positive regulation of hydrolase activity (10)
